# Elevated urine tiglylglycine level

Organism: Homo sapiens
Source: Human Phenotype Ontology gene annotations

Amount of tiglylglycine in the urine above upper limit of normal.

Genes with this phenotype in their diseases (1):
- BOLA3 (bolA family member 3): Multiple mitochondrial dysfunctions syndrome type 2 (ORPHA:401874, occasional)

Identifier: HP:0034659
Parent terms: is a Elevated urinary carboxylic acid
